# electron transfer activity

Organism: Homo sapiens
Source: miEAA, miRPathDB GO Molecular function mature

microRNAs (1):
- hsa-miR-99a-5p
